Disease: Brugada syndrome 1
Species: Mus musculus
Database: Alliance of Genome Resources disease annotations
Description: A Brugada syndrome that has material basis in heterozygous mutation in the SCN5A gene on chromosome 3p22.
Identifier: DOID:0110218
Synonyms: BRGDA1; right bundle branch block, St segment elevation, and sudden death syndrome
Parent terms: is a Brugada syndrome; is a autosomal dominant disease
Evidence codes: IEA electronic annotation; TAS traceable author statement

Associated genes (1):
- Scn5a (sodium channel, voltage-gated, type V, alpha): implicated, TAS (Scn5a<tm1Agrc>) PMID:21097662; TAS (Scn5a<tm1Care>) PMID:17145985 | implicated via orthology, IEA based on SCN5A (Hsa)
